# oleic acid

Organism: Homo sapiens
Source: DSigDB
Evidence: PubChem bioassay activity

Targets (10):
- DNMT1 (DNA methyltransferase 1)
- FASN (fatty acid synthase)
- GMNN (geminin DNA replication inhibitor): Potency 29.8554 uM
- KAT2A (lysine acetyltransferase 2A): Potency 31.6228 uM
- KCNH2 (potassium voltage-gated channel subfamily H member 2): EC50 10.41 uM
- KCNQ1 (potassium voltage-gated channel subfamily Q member 1)
- MAPT (microtubule associated protein tau)
- MCL1 (MCL1 apoptosis regulator, BCL2 family member)
- PLK1 (polo like kinase 1): Potency 10.6213 uM
- USP1 (ubiquitin specific peptidase 1): Potency 35.4813 uM
